Relations of Homo sapiens PTGDR in curated interaction databases, through Pathway Commons

PTGDR interacts with ANKRD13C (BioGRID) [PMID 20959461, 23762421]; APP (BioGRID) [PMID 21832049]; E2F6 (BioGRID) [PMID 23082233]; GGA3 (IntAct/BioGRID) [PMID 32334026]; GNAS (HPRD) [PMID 12672054]; HSP90AA1 (BioGRID) [PMID 24493589]; MAPK1 (BioGRID) [PMID 24493589]; MAPK3 (BioGRID) [PMID 24493589]; P4HB (IntAct) [PMID 24493589]; PTGDR2 (BioGRID) [PMID 21930295]; PTGDS (IntAct/BioGRID) [PMID 24493589]; SCRIB (IntAct) [PMID 29144123, 30126976]; SMARCA4 (BioGRID) [PMID 23082233]; SNTA1 (IntAct) [PMID 29144123, 30126976].